Organism: Homo sapiens
Source: miEAA, KEGG mature

microRNAs (576):
hsa-miR-6499-3p, hsa-miR-3175, hsa-miR-378a-5p, hsa-miR-939-3p, hsa-miR-4255, hsa-miR-7703, hsa-miR-508-5p, hsa-miR-301a-3p, hsa-miR-3689c, hsa-miR-4487, hsa-miR-425-3p, hsa-miR-6801-5p, hsa-miR-212-5p, hsa-miR-521, hsa-miR-6807-5p, hsa-miR-3689d, hsa-miR-106b-3p, hsa-miR-642a-5p, hsa-miR-9500, hsa-miR-7977, hsa-miR-3978, hsa-miR-3161, hsa-miR-5590-3p, hsa-miR-7106-5p, hsa-miR-548aj-3p,
hsa-miR-2392, hsa-miR-6873-5p, hsa-miR-503-3p, hsa-miR-23a-5p, hsa-miR-548ah-3p, hsa-miR-550b-3p, hsa-miR-1277-5p, hsa-miR-1322, hsa-miR-6771-5p, hsa-miR-320a-3p, hsa-miR-8054, hsa-miR-371a-5p, hsa-miR-3664-5p, hsa-miR-653-5p, hsa-miR-342-5p, hsa-miR-363-5p, hsa-miR-208a-3p, hsa-miR-6722-3p, hsa-miR-939-5p, hsa-miR-215-3p, hsa-miR-766-3p, hsa-miR-4779, hsa-miR-194-3p, hsa-miR-5007-5p, hsa-miR-200a-3p,
hsa-miR-877-5p, hsa-miR-668-5p, hsa-miR-5008-3p, hsa-miR-130b-3p, hsa-miR-1226-3p, hsa-miR-4469, hsa-miR-616-3p, hsa-miR-4728-5p, hsa-miR-6801-3p, hsa-miR-6811-3p, hsa-miR-564, hsa-miR-3605-3p, hsa-miR-6805-3p, hsa-miR-6758-5p, hsa-miR-6876-5p, hsa-miR-4745-5p, hsa-miR-6766-5p, hsa-miR-371b-5p, hsa-miR-6734-5p, hsa-miR-6732-5p, hsa-miR-8057, hsa-miR-6849-3p, hsa-miR-1237-3p, hsa-miR-106b-5p, hsa-miR-6131,
hsa-miR-204-3p, hsa-miR-5787, hsa-miR-6890-3p, hsa-miR-423-5p, hsa-miR-423-3p, hsa-miR-98-5p, hsa-miR-100-5p, hsa-miR-199a-5p, hsa-miR-5003-5p, hsa-miR-222-3p, hsa-miR-6768-3p, hsa-miR-24-3p, hsa-miR-6127, hsa-miR-605-3p, hsa-miR-1233-3p, hsa-miR-106a-3p, hsa-miR-6780a-5p, hsa-miR-4789-3p, hsa-miR-6804-5p, hsa-miR-3185, hsa-miR-301b-3p, hsa-miR-1468-3p, hsa-miR-3157-5p, hsa-miR-26b-5p, hsa-miR-1267,
hsa-miR-107, hsa-miR-766-5p, hsa-miR-6878-5p, hsa-miR-613, hsa-miR-373-5p, hsa-miR-6776-5p, hsa-miR-26a-5p, hsa-miR-4793-3p, hsa-miR-548x-5p, hsa-miR-5196-5p, hsa-miR-4723-5p, hsa-miR-6078, hsa-miR-7111-5p, hsa-miR-4694-3p, hsa-miR-504-3p, hsa-miR-1-3p, hsa-miR-769-5p, hsa-miR-6873-3p, hsa-miR-7856-5p, hsa-miR-548i, hsa-miR-3688-3p, hsa-miR-924, hsa-miR-4430, hsa-miR-767-5p, hsa-miR-6861-5p,
hsa-miR-6797-5p, hsa-miR-361-3p, hsa-miR-15b-5p, hsa-miR-4308, hsa-miR-651-5p, hsa-miR-5189-5p, hsa-miR-548ac, hsa-miR-1291, hsa-miR-425-5p, hsa-miR-548ae-3p, hsa-miR-383-3p, hsa-miR-4802-5p, hsa-miR-92b-3p, hsa-miR-8076, hsa-miR-6724-5p, hsa-miR-7152-5p, hsa-miR-548au-5p, hsa-miR-16-5p, hsa-miR-5703, hsa-miR-6867-3p, hsa-miR-212-3p, hsa-miR-6747-3p, hsa-miR-6739-5p, hsa-miR-493-3p, hsa-miR-506-3p,
hsa-miR-6798-5p, hsa-miR-196a-5p, hsa-miR-153-5p, hsa-miR-570-3p, hsa-miR-625-5p, hsa-miR-3689a-3p, hsa-miR-4433b-3p, hsa-miR-6756-5p, hsa-miR-548as-5p, hsa-miR-6720-3p, hsa-miR-29b-3p, hsa-miR-15a-5p, hsa-miR-4326, hsa-miR-7-5p, hsa-miR-661, hsa-miR-375-3p, hsa-miR-6888-5p, hsa-miR-30c-5p, hsa-miR-4763-3p, hsa-miR-548j-5p, hsa-miR-361-5p, hsa-miR-514a-5p, hsa-miR-378a-3p, hsa-miR-451b, hsa-let-7b-5p,
hsa-miR-3679-3p, hsa-miR-29b-2-5p, hsa-miR-4537, hsa-miR-147a, hsa-miR-6865-3p, hsa-miR-26b-3p, hsa-miR-4649-3p, hsa-miR-636, hsa-miR-34a-3p, hsa-miR-6874-5p, hsa-miR-7159-3p, hsa-miR-548g-5p, hsa-miR-4709-3p, hsa-miR-4772-3p, hsa-miR-4731-5p, hsa-miR-216a-5p, hsa-miR-765, hsa-miR-4434, hsa-miR-7160-5p, hsa-miR-4643, hsa-miR-4481, hsa-miR-583, hsa-miR-6733-5p, hsa-miR-129-5p, hsa-miR-4478,
hsa-miR-548b-5p, hsa-miR-548x-3p, hsa-miR-6748-5p, hsa-miR-548ak, hsa-miR-4684-5p, hsa-miR-19b-3p, hsa-miR-616-5p, hsa-miR-6773-5p, hsa-miR-548ae-5p, hsa-miR-6848-3p, hsa-miR-125a-5p, hsa-miR-4254, hsa-miR-1206, hsa-miR-5690, hsa-miR-5197-5p, hsa-miR-421, hsa-miR-5001-3p, hsa-miR-6814-5p, hsa-miR-151a-3p, hsa-miR-6892-3p, hsa-miR-520h, hsa-miR-2276-3p, hsa-miR-8089, hsa-miR-548ad-5p, hsa-miR-485-5p,
hsa-miR-891b, hsa-miR-1262, hsa-miR-142-5p, hsa-miR-122-5p, hsa-miR-520g-3p, hsa-miR-6862-3p, hsa-miR-3663-5p, hsa-miR-4273, hsa-miR-3658, hsa-miR-498-5p, hsa-miR-4505, hsa-miR-4311, hsa-miR-3135b, hsa-miR-5094, hsa-miR-191-5p, hsa-let-7c-5p, hsa-miR-4714-5p, hsa-miR-1304-3p, hsa-miR-6737-3p, hsa-miR-1470, hsa-miR-4483, hsa-miR-466, hsa-miR-6743-5p, hsa-miR-6512-3p, hsa-miR-1180-3p,
hsa-miR-504-5p, hsa-miR-6785-5p, hsa-miR-5193, hsa-miR-4646-5p, hsa-miR-186-5p, hsa-miR-584-3p, hsa-miR-4667-3p, hsa-miR-548a-5p, hsa-miR-6769b-3p, hsa-miR-1286, hsa-miR-4633-3p, hsa-miR-6883-5p, hsa-miR-367-5p, hsa-miR-6130, hsa-miR-3652, hsa-miR-4723-3p, hsa-miR-4476, hsa-miR-221-3p, hsa-miR-3666, hsa-miR-676-5p, hsa-miR-6819-3p, hsa-miR-4667-5p, hsa-miR-34c-3p, hsa-miR-559, hsa-miR-8085,
hsa-miR-181d-3p, hsa-miR-4713-5p, hsa-miR-6799-5p, hsa-miR-873-5p, hsa-miR-548ai, hsa-miR-539-5p, hsa-miR-155-5p, hsa-miR-149-3p, hsa-miR-548w, hsa-miR-4284, hsa-miR-548l, hsa-miR-7156-5p, hsa-miR-3662, hsa-miR-10a-5p, hsa-miR-4455, hsa-miR-548au-3p, hsa-miR-6720-5p, hsa-miR-6763-5p, hsa-miR-515-5p, hsa-miR-6514-5p, hsa-miR-6856-5p, hsa-miR-660-3p, hsa-miR-4722-5p, hsa-miR-4768-3p, hsa-miR-1827,
hsa-miR-595, hsa-miR-4747-5p, hsa-let-7e-5p, hsa-miR-6817-3p, hsa-miR-4292, hsa-miR-6133, hsa-miR-6731-5p, hsa-miR-1183, hsa-miR-3194-5p, hsa-miR-5680, hsa-miR-150-5p, hsa-miR-1257, hsa-miR-1307-3p, hsa-miR-6843-3p, hsa-miR-6884-5p, hsa-miR-1303, hsa-miR-3689b-3p, hsa-miR-548z, hsa-miR-548ap-5p, hsa-miR-548h-5p, hsa-miR-499a-5p, hsa-miR-6794-5p, hsa-miR-1207-5p, hsa-miR-1236-3p, hsa-miR-4710,
hsa-miR-548c-5p, hsa-miR-30d-5p, hsa-miR-1248, hsa-miR-7113-3p, hsa-miR-20a-5p, hsa-miR-4477b, hsa-miR-4482-3p, hsa-miR-6733-3p, hsa-miR-548am-3p, hsa-miR-1229-3p, hsa-miR-5691, hsa-miR-484, hsa-miR-525-5p, hsa-miR-6791-3p, hsa-miR-550a-3p, hsa-miR-6870-5p, hsa-miR-4755-3p, hsa-miR-30a-5p, hsa-miR-193b-5p, hsa-miR-519e-5p, hsa-miR-6760-5p, hsa-miR-3180-5p, hsa-miR-449b-3p, hsa-miR-186-3p, hsa-miR-99a-5p,
hsa-miR-4302, hsa-miR-5571-5p, hsa-miR-520a-5p, hsa-miR-30c-2-3p, hsa-miR-3620-3p, hsa-miR-6788-5p, hsa-miR-548y, hsa-miR-1225-3p, hsa-miR-5692a, hsa-miR-7110-3p, hsa-miR-6860, hsa-miR-3668, hsa-miR-139-5p, hsa-miR-6783-3p, hsa-miR-21-5p, hsa-miR-548bb-5p, hsa-miR-548ab, hsa-miR-141-3p, hsa-miR-183-5p, hsa-miR-488-3p, hsa-miR-18a-3p, hsa-miR-4700-5p, hsa-miR-23a-3p, hsa-miR-218-5p, hsa-miR-6749-3p,
hsa-miR-148a-3p, hsa-miR-133a-3p, hsa-miR-181a-5p, hsa-miR-522-3p, hsa-miR-324-5p, hsa-miR-2117, hsa-miR-1247-3p, hsa-miR-6787-3p, hsa-miR-3150a-3p, hsa-miR-206, hsa-miR-1273h-5p, hsa-miR-940, hsa-miR-3153, hsa-miR-548d-3p, hsa-miR-1253, hsa-miR-526b-5p, hsa-miR-548ar-5p, hsa-miR-5701, hsa-miR-1293, hsa-miR-93-5p, hsa-miR-548o-5p, hsa-miR-1343-3p, hsa-miR-23b-3p, hsa-miR-6836-3p, hsa-miR-25-3p,
hsa-miR-130b-5p, hsa-miR-6773-3p, hsa-miR-6778-3p, hsa-miR-1287-5p, hsa-miR-6851-5p, hsa-miR-6750-3p, hsa-miR-29c-3p, hsa-miR-593-5p, hsa-miR-548am-5p, hsa-miR-4644, hsa-miR-1250-3p, hsa-miR-338-5p, hsa-miR-7157-3p, hsa-miR-3929, hsa-miR-3074-5p, hsa-miR-6791-5p, hsa-miR-30b-5p, hsa-miR-296-5p, hsa-miR-6736-3p, hsa-miR-6126, hsa-miR-192-5p, hsa-miR-7854-3p, hsa-miR-3159, hsa-miR-1343-5p, hsa-miR-548d-5p,
hsa-miR-6864-5p, hsa-miR-219a-5p, hsa-miR-760, hsa-miR-4786-3p, hsa-miR-1233-5p, hsa-miR-548aq-5p, hsa-miR-2682-3p, hsa-miR-1276, hsa-miR-1285-3p, hsa-miR-548ba, hsa-miR-1249-5p, hsa-miR-6779-5p, hsa-miR-548f-5p, hsa-miR-4797-5p, hsa-miR-548ay-5p, hsa-miR-30e-5p, hsa-miR-4510, hsa-miR-548aj-5p, hsa-miR-548c-3p, hsa-miR-30b-3p, hsa-miR-6784-3p, hsa-miR-548h-3p, hsa-miR-431-5p, hsa-miR-4701-3p, hsa-miR-769-3p,
hsa-miR-200c-5p, hsa-miR-185-5p, hsa-miR-6808-5p, hsa-miR-331-3p, hsa-miR-1193, hsa-miR-6775-3p, hsa-miR-4688, hsa-miR-3194-3p, hsa-miR-6778-5p, hsa-miR-1200, hsa-miR-6868-3p, hsa-miR-744-3p, hsa-miR-130a-3p, hsa-miR-6893-5p, hsa-miR-224-5p, hsa-miR-4668-5p, hsa-miR-4716-3p, hsa-miR-93-3p, hsa-miR-599, hsa-miR-125b-5p, hsa-miR-3973, hsa-miR-6859-3p, hsa-miR-548av-5p, hsa-miR-6768-5p, hsa-miR-30c-1-3p,
hsa-miR-218-1-3p, hsa-miR-4638-5p, hsa-miR-651-3p, hsa-miR-20b-3p, hsa-miR-3189-3p, hsa-miR-3613-3p, hsa-miR-454-3p, hsa-miR-612, hsa-miR-346, hsa-miR-497-3p, hsa-miR-324-3p, hsa-miR-6752-3p, hsa-miR-195-5p, hsa-miR-6810-3p, hsa-miR-532-3p, hsa-miR-3183, hsa-miR-659-3p, hsa-miR-32-5p, hsa-miR-3184-3p, hsa-miR-302c-5p, hsa-miR-2276-5p, hsa-miR-671-5p, hsa-miR-4685-3p, hsa-miR-23b-5p, hsa-miR-6829-3p,
hsa-miR-877-3p, hsa-miR-6741-3p, hsa-miR-518c-5p, hsa-miR-548k, hsa-miR-185-3p, hsa-miR-96-5p, hsa-miR-548bb-3p, hsa-miR-744-5p, hsa-miR-4306, hsa-miR-6505-3p, hsa-miR-665, hsa-miR-6073, hsa-miR-6825-5p, hsa-miR-27a-3p, hsa-miR-3117-5p, hsa-miR-4295, hsa-miR-615-3p, hsa-miR-548j-3p, hsa-miR-215-5p, hsa-miR-5693, hsa-miR-4287, hsa-miR-10b-5p, hsa-miR-548aw, hsa-miR-141-5p, hsa-miR-6501-5p,
hsa-miR-6742-3p, hsa-miR-641, hsa-miR-6781-3p, hsa-miR-4711-3p, hsa-miR-372-5p, hsa-miR-142-3p, hsa-miR-580-3p, hsa-miR-3617-5p, hsa-miR-92a-3p, hsa-miR-124-3p, hsa-miR-4281, hsa-miR-6877-3p, hsa-miR-6745, hsa-miR-1238-3p, hsa-miR-6515-5p, hsa-miR-224-3p, hsa-miR-5698, hsa-miR-3184-5p, hsa-miR-891a-5p, hsa-miR-570-5p, hsa-miR-3187-5p, hsa-miR-208b-3p, hsa-miR-6812-3p, hsa-miR-6500-5p, hsa-miR-4423-5p,
hsa-miR-193b-3p, hsa-miR-670-3p, hsa-miR-6736-5p, hsa-miR-6721-5p, hsa-miR-19a-3p, hsa-miR-2116-3p, hsa-miR-6746-5p, hsa-miR-4691-3p, hsa-miR-149-5p, hsa-miR-18a-5p, hsa-miR-6800-3p, hsa-miR-4504, hsa-miR-103a-2-5p, hsa-let-7a-5p, hsa-miR-548aq-3p, hsa-miR-4516, hsa-miR-1914-5p, hsa-miR-409-3p, hsa-miR-887-5p, hsa-miR-1197, hsa-miR-548ag, hsa-miR-1909-3p, hsa-miR-6129, hsa-miR-192-3p, hsa-miR-6852-5p,
hsa-miR-132-3p

microRNA set: Proteasome
